# endocytic transport variant

Organism: Caenorhabditis elegans
Source: WormBase phenotype annotations
Further genes annotated only to more specific terms: 768

Animals exhibit variations in the directed movement of substances into, out of or mediated by the endosome, a membrane-bound organelle that trafficks material to different compartments of the cell or back to the plasma membrane for recycling compared to control.

Genes whose perturbation gives this phenotype (20):
- tsg-101 (Tumor susceptibility gene 101 protein): (RNAi) WBPaper00031035
- rab-11.1 (Ras-related protein rab-11.1): (RNAi) WBPaper00028972
- unc-108 (Ras-related protein Rab-2): (allele) WBPaper00031470; (RNAi) WBPaper00031498
- chat-1 (CDC50 family protein chat-1): (RNAi) WBPaper00049589
- dyn-1 (Dynamin): (RNAi) WBPaper00034638
- sand-1 (Vacuolar fusion protein MON1 homolog): (RNAi) WBPaper00028972
- rme-2 (EGF-like domain-containing protein): (allele) WBPaper00028527; (RNAi) WBPaper00028972
- unc-116 (Kinesin heavy chain): (allele) WB:WBVar00241507
- daf-4 (Cell surface receptor daf-4;Serine/threonine-protein kinase receptor;receptor protein serine/threonine kinase): (allele) WB:WBVar00088560
- vps-4 (vesicle-fusing ATPase): (RNAi) WBPaper00031035
- rme-1 (Dynamin-type G domain-containing protein): (allele) WBPaper00031894
- cav-2 (Caveolin-2): (allele) WB:WBVar00249442
- R08C7.19 (ncRNA): (RNAi) WBPaper00049589
- num-1 (Numb-related protein 1;PID domain-containing protein): (allele) WBPaper00031894
- hgrs-1 (Hepatocyte growth factor-regulated tyrosine kinase substrate): (RNAi) WBPaper00026641
- chc-1 (putative clathrin heavy chain 1): (RNAi) WBPaper00028972
- rab-5 (small monomeric GTPase): (RNAi) WBPaper00028972
- rab-7 (Ras-related protein Rab-7a): (RNAi) WBPaper00028972
- mvb-12 (Multivesicular body subunit 12A): (RNAi) WBPaper00031035
- sel-2 (Putative neurobeachin homolog): (allele) WBPaper00028987

Identifier: WBPhenotype:0001421
Parent terms: is a vesicle trafficking variant
Child terms with annotated genes: endocytic transport defect (778); endosome to lysosome trafficking defective (10)
